Organism: Candida albicans SC5314
Source: Candida Genome Database phenotype annotations (part 2 of 2)

Genes whose perturbation gives this phenotype, continued:
- CR_00790C_A: null, heterozygous diploid, competitive growth, solid SLAD media PMID:20949076
- CR_06350C_A: null, heterozygous diploid, competitive growth, solid SLAD media PMID:20949076
- CTA4: null, homozygous diploid, classical genetics, decreased agar invasion PMID:22073120
- CTA7 (Cta7p): null, heterozygous diploid, competitive growth, solid SLAD media PMID:20949076
- CWR1: null, homozygous diploid, classical genetics, defect specific to serum-induced invasive growth PMID:39611854
- CZF1: reduction of function, aneuploid, classical genetics PMID:22761849
- DAM1: null, heterozygous diploid, competitive growth, solid SLAD media PMID:20949076
- DCK2: null, heterozygous diploid, competitive growth, solid SLAD media PMID:20949076
- DFI1: reduction of function, homozygous diploid, classical genetics, YPS 1% agar medium, 25 deg C, defective invasive growth under certain conditions PMID:24155896; null, homozygous diploid, large-scale survey, YPS 1% agar medium, 25 deg C, defective invasive growth under certain conditions PMID:24155896; null, heterozygous diploid, classical genetics, embedded agar conditions, defective for invasive filamentation PMID:20384695; 1 more
- DIE2: null, heterozygous diploid, competitive growth, solid SLAD media PMID:20949076
- DNF2: null, homozygous diploid, classical genetics PMID:36516161
- DPB4: null, homozygous diploid, classical genetics PMID:24450762
- DPH5: null, heterozygous diploid, competitive growth, solid SLAD media PMID:20949076
- DRG1: null, homozygous diploid, classical genetics, embedded in agar PMID:17159222
- DRS2: null, homozygous diploid, classical genetics PMID:36516161
- DSE1: null, heterozygous diploid, competitive growth, solid SLAD media PMID:20949076
- EFG1: null, homozygous diploid, systematic mutation set, YEPD medium at 37 deg C, strongly decreased PMID:20041210
- EIS1: null, homozygous diploid, classical genetics PMID:40294162
- ENO1: null, heterozygous diploid, competitive growth, solid SLAD media PMID:20949076
- ENP2 (ribosome biosynthesis protein): null, heterozygous diploid, competitive growth, solid SLAD media PMID:20949076
- ERG6: null, heterozygous diploid, competitive growth, solid SLAD media PMID:20949076
- ERV46: null, heterozygous diploid, competitive growth, solid SLAD media PMID:20949076
- EVP1: null, heterozygous diploid, competitive growth, solid SLAD media PMID:20949076
- EXO1: null, heterozygous diploid, competitive growth, solid SLAD media PMID:20949076
- FCY2: null, heterozygous diploid, competitive growth, solid SLAD media PMID:20949076
- FEN12: null, heterozygous diploid, competitive growth, solid SLAD media PMID:20949076
- FET3: null, heterozygous diploid, competitive growth, solid SLAD media PMID:20949076
- FGR28: null, heterozygous diploid, competitive growth, solid SLAD media PMID:20949076
- FGR3: null, heterozygous diploid, competitive growth, solid SLAD media PMID:20949076
- FGR46: null, heterozygous diploid, competitive growth, solid SLAD media PMID:20949076
- FGR47: null, heterozygous diploid, competitive growth, solid SLAD media PMID:20949076
- FGR51: null, heterozygous diploid, competitive growth, solid SLAD media PMID:20949076
- FMP28: null, homozygous diploid, classical genetics PMID:40586563
- FRP5: null, heterozygous diploid, competitive growth, solid SLAD media PMID:20949076
- FUN30: null, heterozygous diploid, competitive growth, solid SLAD media PMID:20949076
- GAD1: null, heterozygous diploid, competitive growth, solid SLAD media PMID:20949076
- GAL102: null, heterozygous diploid, competitive growth, solid SLAD media PMID:20949076
- GCD6: null, heterozygous diploid, competitive growth, solid SLAD media PMID:20949076
- GCN5: null, homozygous diploid, classical genetics PMID:25656079
- GEM1: null, homozygous diploid, classical genetics PMID:29326680
- GIN4: null, homozygous diploid, classical genetics, 37 deg C PMID:14769857
- GIR2 (Gir2p): null, heterozygous diploid, competitive growth, solid SLAD media PMID:20949076
- GIT4: null, heterozygous diploid, competitive growth, solid SLAD media PMID:20949076
- GPA2: null, homozygous diploid, classical genetics, embedded in agar PMID:15302825
- GPR1: null, homozygous diploid, classical genetics, embedded in agar PMID:15673611
- GPX31: null, heterozygous diploid, competitive growth, solid SLAD media PMID:20949076
- GUP1: null, homozygous diploid, classical genetics PMID:20843317
- HAK1: null, heterozygous diploid, competitive growth, solid SLAD media PMID:20949076
- HAP42 (Hap42p): null, heterozygous diploid, competitive growth, solid SLAD media PMID:20949076
- HDA1: null, homozygous diploid, classical genetics, embedded conditions PMID:20730094
- HFL1: null, homozygous diploid, classical genetics PMID:24450762
- HGC1: null, heterozygous diploid, competitive growth, solid SLAD media PMID:20949076
- HGT4: null, heterozygous diploid, competitive growth, solid SLAD media PMID:20949076
- HHT2: null, heterozygous diploid, competitive growth, solid SLAD media PMID:20949076
- HMA1: null, homozygous diploid, classical genetics, impaired hyphae fringes at the colony borders on chocolate, Spider, and YPD agar PMID:38587411
- HOG1: null, homozygous diploid, classical genetics PMID:31881718
- HPA2: null, heterozygous diploid, competitive growth, solid SLAD media PMID:20949076
- HSP21: null, homozygous diploid, classical genetics PMID:22685587
- HYR4 (Hyr4p): null, heterozygous diploid, competitive growth, solid SLAD media PMID:20949076
- IDH1 (isocitrate dehydrogenase (NAD(+))): null, heterozygous diploid, competitive growth, solid SLAD media PMID:20949076
- ILS1: null, heterozygous diploid, competitive growth, solid SLAD media PMID:20949076
- INO1: null, heterozygous diploid, competitive growth, solid SLAD media PMID:20949076
- ITR1: null, heterozygous diploid, competitive growth, solid SLAD media PMID:20949076
- JEN2: null, heterozygous diploid, competitive growth, solid SLAD media PMID:20949076
- KAR2: null, heterozygous diploid, competitive growth, solid SLAD media PMID:20949076
- KEM1: null, heterozygous diploid, competitive growth, solid SLAD media PMID:20949076
- KER1: null, homozygous diploid, classical genetics PMID:40294162
- KGD2: null, heterozygous diploid, competitive growth, solid SLAD media PMID:20949076
- KIN28: null, heterozygous diploid, competitive growth, solid SLAD media PMID:20949076
- KIP3: null, heterozygous diploid, competitive growth, solid SLAD media PMID:20949076
- KRE62: null, heterozygous diploid, competitive growth, solid SLAD media PMID:20949076
- LAS1: null, heterozygous diploid, competitive growth, solid SLAD media PMID:20949076
- LDB17: null, heterozygous diploid, competitive growth, solid SLAD media PMID:20949076
- LHS1: null, heterozygous diploid, competitive growth, solid SLAD media PMID:20949076
- LPG20: null, heterozygous diploid, competitive growth, solid SLAD media PMID:20949076
- LRP1: null, homozygous diploid, classical genetics PMID:42157077
- LTP1: null, heterozygous diploid, competitive growth, solid SLAD media PMID:20949076
- LYS1: null, heterozygous diploid, competitive growth, solid SLAD media PMID:20949076
- MCM1: null, heterozygous diploid, competitive growth, solid SLAD media PMID:20949076
- MDH1-3: null, heterozygous diploid, competitive growth, solid SLAD media PMID:20949076
- MED20 (Med20p): null, heterozygous diploid, competitive growth, solid SLAD media PMID:20949076
- MID1 (Mid1p): null, homozygous diploid, classical genetics PMID:22886468
- MIR1: null, homozygous diploid, classical genetics, decreased hyphal invasion of all solid media tested, but not in liquid media other than Spider PMID:40083413
- MKC1: null, homozygous diploid, classical genetics, severely decreased agar-invasive or agar-embedded filamentation PMID:15800048
- MNN2: null, heterozygous diploid, competitive growth, solid SLAD media PMID:20949076
- MNN42: null, heterozygous diploid, competitive growth, solid SLAD media PMID:20949076
- MOB1: null, heterozygous diploid, competitive growth, solid SLAD media PMID:20949076
- MPS1: null, heterozygous diploid, competitive growth, solid SLAD media PMID:20949076
- MRP21: repressible, heterozygous diploid, classical genetics, repressive condition, lacks filamentation inside phagocytes PMID:38038475
- MRP8: null, heterozygous diploid, competitive growth, solid SLAD media PMID:20949076
- MRS4: null, heterozygous diploid, competitive growth, solid SLAD media PMID:20949076
- MRS7: null, heterozygous diploid, competitive growth, solid SLAD media PMID:20949076
- MSS2: null, homozygous diploid, classical genetics PMID:33427576; null, homozygous diploid, classical genetics, both in vitro on RPMI 1640 agar plates and ex vivo on HeLa e PMID:41263677
- MSS4: repressible, heterozygous diploid, classical genetics, repressive conditions, doxycycline PMID:22891265
- MTM1 (Mtm1p): null, heterozygous diploid, competitive growth, solid SLAD media PMID:20949076
- MYO2 (myosin 2): null, heterozygous diploid, competitive growth, solid SLAD media PMID:20949076
- NAG3: null, heterozygous diploid, competitive growth, solid SLAD media PMID:20949076
- NAG4: null, heterozygous diploid, competitive growth, solid SLAD media PMID:20949076
- NAG6: null, heterozygous diploid, competitive growth, solid SLAD media PMID:20949076
- NAM2: null, heterozygous diploid, competitive growth, solid SLAD media PMID:20949076
- NAM7: null, heterozygous diploid, competitive growth, solid SLAD media PMID:20949076
- NAN1: null, heterozygous diploid, competitive growth, solid SLAD media PMID:20949076
- NCE102: null, homozygous diploid, classical genetics, agar concentrations below 2%, no defect in denser agar (4% and higher) PMID:24281718
- NDE1: null, heterozygous diploid, competitive growth, solid SLAD media PMID:20949076
- NMD3: null, heterozygous diploid, competitive growth, solid SLAD media PMID:20949076
- NOG2: null, heterozygous diploid, competitive growth, solid SLAD media PMID:20949076
- NOP1 (rRNA methyltransferase): null, heterozygous diploid, competitive growth, solid SLAD media PMID:20949076
- NRG1: overexpression, heterozygous diploid, classical genetics, embedded in solid medium without doxycycline (derepressing c PMID:20232156
- NUM11: null, heterozygous diploid, competitive growth, solid SLAD media PMID:20949076
- NUO1: null, heterozygous diploid, competitive growth, solid SLAD media PMID:20949076
- OCT1: null, heterozygous diploid, competitive growth, solid SLAD media PMID:20949076
- OLE1: null, heterozygous diploid, competitive growth, solid SLAD media PMID:20949076
- OSM2: null, heterozygous diploid, competitive growth, solid SLAD media PMID:20949076
- PAP1: null, heterozygous diploid, competitive growth, solid SLAD media PMID:20949076
- PCL1 (Pcl1p): null, homozygous diploid, classical genetics, grown on YPD agar for 4 days at 42 degrees C, then washed wi, required for agar invasion at elevated temperature PMID:22365851; null, heterozygous diploid, competitive growth, solid SLAD media PMID:20949076
- PGA10: null, heterozygous diploid, competitive growth, solid SLAD media PMID:20949076
- PGA27: null, heterozygous diploid, competitive growth, solid SLAD media PMID:20949076
- PGA30: null, heterozygous diploid, competitive growth, solid SLAD media PMID:20949076
- PGA38: null, heterozygous diploid, competitive growth, solid SLAD media PMID:20949076
- PGA39: null, heterozygous diploid, competitive growth, solid SLAD media PMID:20949076
- PGA52 (Pga52p): null, heterozygous diploid, competitive growth, solid SLAD media PMID:20949076
- PGA54: null, heterozygous diploid, competitive growth, solid SLAD media PMID:20949076
- PHM5: null, heterozygous diploid, competitive growth, solid SLAD media PMID:20949076
- PHO87: null, heterozygous diploid, competitive growth, solid SLAD media PMID:20949076
- PHR1: null, homozygous diploid, classical genetics, porcine corneal tissue, depth of hyphal penetration into corneal tissue is reduced PMID:20375342
- PHR3: null, heterozygous diploid, competitive growth, solid SLAD media PMID:20949076
- PLD1: null, homozygous diploid, classical genetics PMID:11283284
- PMI1: null, heterozygous diploid, competitive growth, solid SLAD media PMID:20949076
- POB3: null, heterozygous diploid, competitive growth, solid SLAD media PMID:20949076
- POL1: null, heterozygous diploid, competitive growth, solid SLAD media PMID:20949076
- PPR13: null, heterozygous diploid, competitive growth, solid SLAD media PMID:20949076
- PRM9: null, heterozygous diploid, competitive growth, solid SLAD media PMID:20949076
- PRS1: null, heterozygous diploid, competitive growth, solid SLAD media PMID:20949076
- PUP1: null, heterozygous diploid, competitive growth, solid SLAD media PMID:20949076
- PUT1: null, homozygous diploid, classical genetics, collagen invasion assay PMID:37917600
- PUT2: null, homozygous diploid, classical genetics, collagen invasion assay PMID:37917600
- PUT4 (Put4p): null, heterozygous diploid, competitive growth, solid SLAD media PMID:20949076
- PZF1: null, heterozygous diploid, competitive growth, solid SLAD media PMID:20949076
- QCR2: null, heterozygous diploid, competitive growth, solid SLAD media PMID:20949076
- RBF1: null, homozygous diploid, classical genetics PMID:24450762
- RBK1: null, heterozygous diploid, competitive growth, solid SLAD media PMID:20949076
- RCK2: null, heterozygous diploid, competitive growth, solid SLAD media PMID:20949076
- REV1: null, heterozygous diploid, competitive growth, solid SLAD media PMID:20949076
- RFC3: null, heterozygous diploid, competitive growth, solid SLAD media PMID:20949076
- RIM101: null, homozygous diploid, classical genetics, porcine corneal tissue, depth of hyphal penetration into corneal tissue is reduced PMID:20375342
- RIM13 (Rim13p): null, homozygous diploid, classical genetics, porcine corneal tissue, depth of hyphal penetration into corneal tissue is reduced PMID:20375342
- RIM20: null, homozygous diploid, classical genetics, porcine corneal tissue, depth of hyphal penetration into corneal tissue is reduced PMID:20375342
- RIM8: null, homozygous diploid, classical genetics, both in vitro on RPMI 1640 agar plates and ex vivo on HeLa e PMID:41263677; null, homozygous diploid, classical genetics, porcine corneal tissue, depth of hyphal penetration into corneal tissue is reduced PMID:20375342
- RIX1: null, heterozygous diploid, competitive growth, solid SLAD media PMID:20949076
- ROB1: null, homozygous diploid, systematic mutation set, YEPD medium at 30 or 37 deg C, strongly decreased PMID:20041210
- RPC11 (DNA-directed RNA polymerase III core subunit): null, heterozygous diploid, competitive growth, solid SLAD media PMID:20949076
- RPC40: null, heterozygous diploid, competitive growth, solid SLAD media PMID:20949076
- RPH1: null, heterozygous diploid, competitive growth, solid SLAD media PMID:20949076
- RPL25: null, heterozygous diploid, competitive growth, solid SLAD media PMID:20949076
- RPS4A: null, heterozygous diploid, competitive growth, solid SLAD media PMID:20949076
- RRP6: null, heterozygous diploid, competitive growth, solid SLAD media PMID:20949076
- RSP5: null, heterozygous diploid, competitive growth, solid SLAD media PMID:20949076
- RSR1 (Ras family GTPase): null, homozygous diploid, classical genetics, agar invasion in 20% fetal bovine serum PMID:33051364; overexpression, homozygous diploid, classical genetics, agar invasion in 20% fetal bovine serum PMID:33051364; overexpression, homozygous diploid, classical genetics, agar invasion in 20% fetal bovine serum, fails to rescue the null mutant PMID:33051364
- RTT106: null, heterozygous diploid, competitive growth, solid SLAD media PMID:20949076
- RXT3: null, heterozygous diploid, competitive growth, solid SLAD media PMID:20949076
- SAC1: null, homozygous diploid, classical genetics, both in vitro on RPMI 1640 agar plates and ex vivo on HeLa e PMID:41263677
- SAM4: null, heterozygous diploid, competitive growth, solid SLAD media PMID:20949076
- SCH9: null, heterozygous diploid, competitive growth, solid SLAD media PMID:20949076
- SEG1: null, homozygous diploid, classical genetics PMID:40294162
- SEP7: null, homozygous diploid, classical genetics, solid serum-containing medium, slight decrease PMID:12819094
- SFL2: null, heterozygous diploid, classical genetics, embedded in YPSuc agar at 37 deg C PMID:20023067
- SGS1: null, heterozygous diploid, competitive growth, solid SLAD media PMID:20949076
- SHM2: null, heterozygous diploid, competitive growth, solid SLAD media PMID:20949076
- SLC1: null, heterozygous diploid, competitive growth, solid SLAD media PMID:20949076
- SMC5: null, heterozygous diploid, competitive growth, solid SLAD media PMID:20949076
- SNF6: repressible, heterozygous diploid, classical genetics PMID:29152582
- SOG2: null, heterozygous diploid, competitive growth, solid SLAD media PMID:20949076
- SPC110: null, heterozygous diploid, competitive growth, solid SLAD media PMID:20949076
- SPO1 (putative carboxylic ester hydrolase): null, heterozygous diploid, competitive growth, solid SLAD media PMID:20949076
- SPT20: null, heterozygous diploid, competitive growth, solid SLAD media PMID:20949076
- STE4: null, heterozygous diploid, competitive growth, solid SLAD media PMID:20949076
- STI1: null, heterozygous diploid, competitive growth, solid SLAD media PMID:20949076
- STT4: repressible, heterozygous diploid, classical genetics PMID:22891265
- SUR7: null, homozygous diploid, classical genetics, solid serum- or GlcNAc-containing media PMID:18799621
- TDH3: null, heterozygous diploid, competitive growth, solid SLAD media PMID:20949076
- TEA1: null, homozygous diploid, classical genetics, decreased agar invasion PMID:22073120
- TIM50: null, heterozygous diploid, competitive growth, solid SLAD media PMID:20949076
- TIP20: null, heterozygous diploid, competitive growth, solid SLAD media PMID:20949076
- TMA19: null, heterozygous diploid, competitive growth, solid SLAD media PMID:20949076
- TPO3 (spermine transporter): null, heterozygous diploid, competitive growth, solid SLAD media PMID:20949076
- TRP4: null, heterozygous diploid, competitive growth, solid SLAD media PMID:20949076
- TRP99: null, heterozygous diploid, competitive growth, solid SLAD media PMID:20949076
- TRY3: null, heterozygous diploid, competitive growth, solid SLAD media PMID:20949076
- TRY6 (Try6p): null, heterozygous diploid, competitive growth, solid SLAD media PMID:20949076
- UBC8: null, heterozygous diploid, competitive growth, solid SLAD media PMID:20949076
- UBP8: null, homozygous diploid, classical genetics PMID:33010070
- USO5: null, homozygous diploid, classical genetics PMID:26024903
- VID21 (Vid21p): null, heterozygous diploid, competitive growth, solid SLAD media PMID:20949076
- VPS16: null, heterozygous diploid, competitive growth, solid SLAD media PMID:20949076
- VPS52: null, heterozygous diploid, competitive growth, solid SLAD media PMID:20949076
- VTI1: null, heterozygous diploid, competitive growth, solid SLAD media PMID:20949076
- YAH1 (adrenodoxin): null, heterozygous diploid, competitive growth, solid SLAD media PMID:20949076
- YKE2: null, heterozygous diploid, competitive growth, solid SLAD media PMID:20949076
- YOR1: null, heterozygous diploid, competitive growth, solid SLAD media PMID:20949076
- YPS7: null, heterozygous diploid, competitive growth, solid SLAD media PMID:20949076
- YVC1: null, homozygous diploid, classical genetics PMID:24368068
- ZCF10: null, heterozygous diploid, competitive growth, solid SLAD media PMID:20949076
- ZCF17: null, heterozygous diploid, competitive growth, solid SLAD media PMID:20949076
- ZCF22: null, heterozygous diploid, competitive growth, solid SLAD media PMID:20949076
- ZCF27: null, homozygous diploid, classical genetics, decreased agar invasion PMID:22073120
- ZCF30: null, homozygous diploid, classical genetics, decreased agar invasion PMID:22073120
- ZCF38: null, heterozygous diploid, competitive growth, solid SLAD media PMID:20949076
- ZFU2: null, heterozygous diploid, competitive growth, solid SLAD media PMID:20949076
- ZRC1: null, homozygous diploid, classical genetics, invasion of intestinal epitheilial cells PMID:38427950

Phenotype: invasive growth: decreased
Penetration of cells into a solid substrate during filamentous growth.
